microRNA set: GO0033555 multicellular organismal response to stress
Species: Mus musculus
Database: miEAA, miRWalk GO mature

microRNAs (14):
- mmu-miR-17-5p
- mmu-miR-18a-5p
- mmu-miR-19b-3p
- mmu-miR-205-5p
- mmu-miR-20a-5p
- mmu-miR-214-3p
- mmu-miR-216a-5p
- mmu-miR-217-5p
- mmu-miR-21a-5p
- mmu-miR-223-3p
- mmu-miR-30e-5p
- mmu-miR-324-3p
- mmu-miR-486a-5p
- mmu-miR-9-5p
